# positive regulation of actin filament bundle assembly

Organism: Candida albicans SC5314
Source: Gene Ontology annotations
Aspect: biological process
Evidence codes: IBA biological aspect of ancestor; IMP mutant phenotype

Any process that activates or increases the frequency, rate or extent of the assembly of actin filament bundles.

Genes annotated directly (1):
- AIP5: acts upstream of or within, IMP PMID:32848016 | involved in, IBA

Identifier: GO:0032233
Synonyms: up regulation of actin filament bundle formation; up-regulation of actin filament bundle formation; upregulation of actin filament bundle formation
Parent terms: is a regulation of actin filament bundle assembly; is a positive regulation of cellular component biogenesis; is a positive regulation of cytoskeleton organization; is a positive regulation of supramolecular fiber organization
Regulates: positively regulates actin filament bundle assembly
